RNA polymerase II transcription regulatory region sequence-specific DNA binding
Xenopus tropicalis, Gene Ontology annotations

Binding to a specific sequence of DNA that is part of a regulatory region that controls the transcription of a gene or cistron by RNA polymerase II.

Identifier: GO:0000977
Parent terms: is a transcription cis-regulatory region binding
Child terms with annotated genes: RNA polymerase II cis-regulatory region sequence-specific DNA binding (856); RNA polymerase II core promoter sequence-specific DNA binding (1)
Aspect: molecular function
Further genes annotated only to more specific terms: 838
Evidence codes: IBA biological aspect of ancestor; IEA electronic annotation

Genes annotated directly (5):
- pura (purine-rich element binding protein A): enables, IEA; IBA
- purb (purine-rich element binding protein B): enables, IEA; IBA
- tfdp1 (transcription factor Dp-1): contributes to, IBA
- tfdp2 (transcription factor Dp-2): contributes to, IBA
- vezf1 (vascular endothelial zinc finger 1): enables, IEA; IBA

Genes annotated directly: enables, IEA (23):
mef2a prdm1 glis2 mef2d irf4 zic3 gli1 coe3l ascl4 ascl3 stat6 nkx2-1 etv7 nkx2-4 gli3 glis1 zic5 gli2 zic4 etv6 zic2 glis3 mef2c

Genes annotated directly: enables, IBA (144):
aebp1, alx4, arx, atf4, atf5, atf5.2, barhl2, bbx, casz1, cdc5l, cdx1, cdx2, cdx4, cic, crebrf, cux1, cux2, cxcl9, dmbx1, drgx, duxa, epas1, esx1, ferd3l, figla,
foxm1, gbx2, gbx2.2, hand1, hand2, hif1a, hmx1, hmx2, hmx3, hoxb7, hoxb8, hoxc8, hoxd8, isx, lhx1, lhx2, lhx3, lhx4, lhx5, lhx6, lhx8, lhx9, lmx1a, lmx1b, lmx1b.2,
LOC100216020, LOC100487103, LOC100487768, LOC100488377, LOC100489188, LOC100489238, LOC100490457, LOC100490952, LOC100493338, LOC100493522, LOC100493685, LOC100493847, LOC100494203, LOC100497293, LOC100498654, LOC101730234, LOC101730917, LOC101731131, LOC101731555, LOC101731927, LOC101732741, LOC101733186, LOC101735177, LOC105945411, LOC105945432,
LOC105947706, LOC105947726, LOC108644779, LOC108644829, LOC108645272, LOC108645569, LOC108647919, LOC108647920, LOC108648856, LOC116407560, LOC116411068, LOC116411524, LOC116411617, LOC116411620, LOC549508, mixer, msc, msx1, msx2, nfx1, nfxl1, npas3, npas4, osr1, osr2,
phox2a, phox2b, prdm14, prop1, ptf1a, purg, rb1, rbl1, rbl2, scx, sia2, sia3, sia4, sim1, sim2, soho1, stox1, stox2, tcf15, tcf24, tfap2a, tfap2b, tfap2c, tfap2d, tfap2e,
trps1, twist1, usf3, XB5904899, xbp1, xlcgf26.1l, znf160, znf180, znf182, znf268, znf324b, znf33a, znf384, znf397, znf420, znf639, znf646, znf710, znf853
